Organism: Homo sapiens
Source: Enrichr library BioPlex 2017
Set type: proteins that physically interact with the named protein or belong to its complex
Resource: http://bioplex.hms.harvard.edu/

Genes (12):
CNBP DGCR8 GPATCH4 H1-6 PRR11 RBM34 RPL14 RPL18A RPL30 RPL37A RPS14 WDR46

Set: TTF1
